Gene set: aldh1a1
Species: Homo sapiens
Database: Harmonizome dataset GeneRIF Biological Term Annotations
Description: aldehyde dehydrogenase 1 family, member A1. The protein encoded by this gene belongs to the aldehyde dehydrogenase family. Aldehyde dehydrogenase is the next enzyme after alcohol dehydrogenase in the major pathway of alcohol metabolism. There are two major aldehyde dehydrogenase isozymes in the liver, cytosolic and mitochondrial, which are encoded by distinct genes, and can be distinguished by their electrophoretic mobility, kinetic properties, and subcellular localization. This gene encodes the cytosolic isozyme. Studies in mice show that through its role in retinol metabolism, this gene may also be involved in the regulation of the metabolic responses to high-fat diet. [provided by RefSeq, Mar 2011] (NCBI Entrez Gene Database, 216)
Set type: biological term
Association: gene-biological term associations from literature-supported statements describing functions of genes
Measurement: association by literature curation

Genes (11):
ALDH1A1, ALDH1A2, ALDH1A3, ALDH1B1, ALDH3A1, MGST1, OPRL1, RGS19, SNCA, SOD2, TP63
